adrenomedullin receptor complex
Homo sapiens, Gene Ontology annotations

A transmembrane, G protein-coupled signaling receptor complex which is capable of adrenomedullin receptor activity.

Identifier: GO:1903143
Parent terms: is a G protein-coupled receptor dimeric complex; is a calcitonin family receptor complex
Aspect: cellular component
Evidence codes: IDA direct assay; IPI physical interaction

Genes annotated directly (3):
- RAMP2 (receptor activity modifying protein 2): part of, IDA PMID:10882736; IDA PMID:20074556; IDA PMID:22102369; IPI PMID:22102369; 1 more
- CALCRL (calcitonin receptor like receptor): part of, IDA PMID:10882736; IDA PMID:20074556; IDA PMID:22102369; IPI PMID:22102369; 1 more
- RAMP3 (receptor activity modifying protein 3): part of, IDA PMID:10882736
